# SOX1

Organism: Mus musculus
Source: Enrichr library JASPAR PWM Mouse 2025
Set type: genes with a predicted binding motif of a transcription factor near the promoter
Resource: https://jaspar.elixir.no/

Genes (2499):
A1bg, A1cf, A2m, Aadac, Aadacl2, Aadacl4, Abca6, Abca9, Abcb1b, Abcb7, Abcc12, Abcc2, Abcd4, Abhd10, Abhd13, Abhd16a, Abtb3, Acad8, Acadl, Acbd6, Accsl, Ace2, Acer3, Ccr9, Acod1,
Acot1, Acot8, Acot9, Acsbg1, Acsm1, Acsm4, Actbl2, Actc1, Actl10, Actl7a, Actmap, Actr1b, Actrt3, Acvr2b, Acy3, Adam20, Adamdec1, Adat1, Adcy10, Adcyap1, Adgrb1, Adgrf5, Adgrg4, Adora3, Adrm1,
Aff1, Aff3, Agmat, Agmo, Agr3, Agtr1a, Agtr2, Agxt, Ahsp, Aicda, Aif1l, Aim2, Ak7, Akap14, Akap9, Akip1, Akr1b10, Aldh1a1, Aldh1b1, Aldh3a1, Aldh3b2, Aldob, Alg13, Alg3, Alkbh8,
Allc, Aloxe3, Alpk1, Alpk3, Alx3, Alyref, Amelx, Amph, Amtn, Anapc1, Anapc15, Anapc7, Ang, Angel1, Angpt1, Angptl1, Angptl3, Ankef1, Ankhd1, Ankrd22, Ankrd34b, Ankrd37, Ankrd44, Ankrd55, Ankub1,
Antxrl, Anxa10, Anxa11, Anxa13, Anxa3, Aoc1, Ap2s1, Ap5m1, Ap5s1, Apaf1, Apba3, Apcs, Apoa1, Apod, Apof, Apol7a, Apom, Apoo, Apool, Aqp4, Aqp8, Arap2, Arb2a, Arhgap15, Arhgap22,
Arhgap25, Arhgap36, Arhgef11, Arhgef33, Arhgef38, Arhgef6, Arid5b, Arl13a, Arl5b, Arl8a, Arl8b, Armc2, Armcx4, Arpc1a, Arpc2, Arpp19, Arr3, Arsk, Artn, As3mt, Asb11, Asb12, Asb6, Asb8, Asb9,
Ascl3, Asf1a, Ash2l, Asic5, Aspg, Aspn, Aspscr1, Atad1, Atat1, Atf3, Atf7ip, Atf7ip2, Atg14, Atg4c, Atg7, Atic, Atosa, Atp10b, Atp10d, Atp13a1, Atp13a4, Atp1a2, Atp5f1b, Atp5f1c, ATP5MGL,
Atp6ap1, Atp6v0d2, Atp6v0e2, Atp6v1b2, Atp6v1g2, Atp8a2, Atxn7, Aurka, Aurkc, Awat1, B3galt2, B3galt5, B4galt3, B4galt4, Baat, Banp, Bbs10, Bbs5, Bcas2, Bckdhb, Bcl11b, Bcl2a1a, Bcl2l15, Bex4, Bfar,
Bglap, Bhmt, Blmh, Bnip1, Borcs5, Borcs8, Bpifa2, Bpifa3, Bpifb3, Bpnt1, Brdt, Brf2, Brinp3, Brms1l, Bsn, Bsnd, Btf3l4, BTN3A1, Btnl2, Bub1, Bub3, Bud13, C1qtnf1, C1qtnf5, C1qtnf7,
C1ra, C3, C4a, C4bp, Ca1, Ca2, Cabin1, Cabs1, Cacna1s, Cacna2d3, Cacnb2, Cacng3, Calcrl, Cald1, Calhm5, Camkv, Camsap3, Capn6, Capns2, Capsl, Capza1, Capza3, Carmil3, Casd1, Casp1,
Casp12, Catsper1, Catspere1, Catsperg2, Catsperq, Cavin4, Cblif, Cbx5, Cby2, Ccdc150, Ccdc169, Ccdc17, Ccdc172, Ccdc178, Ccdc181, Ccdc182, Ccdc188, Ccdc196, Ccdc201, Ccdc22, Ccdc24, Ccdc25, Ccdc39, Ccdc57, Ccdc62,
Ccdc66, Ccdc71l, Ccdc78, Ccdc88a, Ccdc90b, Ccdc93, Ccl20, CCL21, CCL23, Ccl27a, Ccl28, Ccl3, CCL4L2, Ccl5, Ccl8, Ccn2, Ccnb3, Ccnc, Ccni, Ccr1, Ccr3, CCZ1B, Cd109, Cd1d1, Cd2,
Cd200r1, Cd209a, Cd226, Cd28, Cd300lf, Cd300lg, Cd320, Cd59a, Cd7, Cd81, Cd86, Cd96, Cdan1, Cdca7l, Cdh15, Cdh17, Cdh18, Cdh19, Cdh9, Cdhr3, Cdin1, Cdipt, Cdk17, Cdk19, Cdk4,
Cdk5, Cdkal1, Cdkl1, CEACAM21, Cela3a, Cenpa, Cenpe, Cenpn, Cenpp, Cenpu, Cep170b, Cercam, Cers2, CES2, CES3, Cetn2, Cfap107, Cfap210, Cfap263, Cfap300, Cfap44, Cfap57, Cfap65, Cfap70, Cfap73,
Cfhr1, Chac2, Chchd2, Chchd4, Chchd5, Chct1, Chia1, Chmp4c, Chn1, Chordc1, Chpf2, Chrna1, Chrna6, Chrnb1, Cib3, Cimip1, Cimip7, Ckap5, Cklf, Ckmt2, Cks1b, Clcnka, Cldn16, Cldn17, CLDN34,
Cldnd1, Clec10a, Clec2d, CLEC4C, Clec4d, Clec4f, Clec4g, Clec4n, Clpp, Clps, Clrn3, Cltrn, Cmbl, Cmc2, Cmtr1, Cnbd1, Cngb3, Cnn1, Cnot6, Cnot7, Cntf, Cntn5, Cog2, Cog3, Col3a1,
Col4a5, Cops2, Cops3, Coq10b, Coq6, Cox10, Cox17, Cox5b, Cox6a2, Cox7a2, Cox7a2l, Cox7c, Cp, Cpa4, Cpa5, Cpa6, Cpe, Cpne4, Cpne7, Cpq, Cpsf3, Cpxcr1, Cracd, Crb1, Creb3l4,
Crebl2, Crebzf, CRIPTO3, Crisp1, Crisp2, Crisp3, Crybb2, Crygb, Cs, Cse1l, Csn1s1, Csnk2a2ip, Cst11, CST9L, Csta1, Cstf1, Cstf2t, Cstl1, Cstpp1, CTAG1B, CTAGE9, Ctc1, Ctdsp1, Ctdspl2, Ctnna3,
Ctnnbip1, Ctnnd1, Ctr9, Ctse, Ctsg, Ctxn3, Ctxnd1, Ctxnd2, Cul2, Cuzd1, Cwc22, Cwc25, Cxcl13, Cxcl17, Cxcl3, Cxcl5, Cxcr5, Cxcr6, Cxxc1, Cyb561, Cyb5b, Cylc1, Cyp1a2, Cyp26b1, CYP2C18,
Cyp2e1, CYP3A5, CYP4F12, CYP4F8, Cytip, D630045J12Rik, Dach2, Dact1, Dapk2, Daw1, Dcaf7, Dcbld2, Dcp1b, Dcps, Dctn2, Dctn5, Dcun1d1, Dcxr, Ddah1, Ddc, Ddi1, Ddi2, Ddit4l, Ddx1, Ddx18,
Ddx23, Ddx24, Ddx27, Ddx4, Defa6, DEFB105B, DEFB110, DEFB113, DEFB124, DEFB125, DEFB132, DEFB135, DEFB136, DEFB4B, Dennd1b, Dennd2b, Dennd2d, Dennd4a, Dennd4b, Depdc1a, Dffa, Dgat2l6, Dglucy, Dhdds, Dhrs1,
Dhrs7b, Dhrs7c, Dhrs9, Dhx40, Dkc1, Dlk1, Dmap1, Dmd, Dmrta1, Dmtf1, Dnah10, Dnah12, Dnah5, DNAH7, Dnajb1, Dnajb4, Dnajb6, Dnajc10, Dnajc19, Dnase2a, Dnm1l, Dnpep, Dpep3, Dpf1, Dpp10,
Dppa2, Drp2, Drc12, Drc5, Drd4, Dscam, Dsg1a, Dsg2, Dsg3, Dsg4, Dthd1, Dtna, Dusp19, Dut, Dync2i2, Dync2li1, DYNLT1, DYNLT2, Dyrk1b, Dysf, E2f4, E2f7, E4f1, Ear3, Ebag9,
Ebna1bp2, Echdc1, Eci2, Ecm1, Eda2r, Edem3, Edn1, Eef1akmt4, Efcab5, Efcab7, Efcab9, Efl1, Efr3a, Ehhadh, Eif1ax, Eif1b, EIF3CL, Eif4a3, Eif4e, Elmod3, Elp2, Eml4, Enam, Endog, Enkur,
Eno1, Enpp6, Entpd7, Epb41l3, Epc1, Epcip, Epgn, Eprs1, Eps8, Epyc, Eqtn, Erap1, Ercc3, Ergic3, Eri2, Erich2, Ermap, Ermard, Ermn, ERVFRD-1, Esr2, Ess2, Etfa, Ets1, Etv3l,
Exoc4, Exog, Eya1, F2rl2, F5, F7, Fabp2, Faim, Fam107b, Fam117a, Fam13a, Fam151b, Fam161b, Fam162b, Fam167b, Fam170a, Fam177a, Fam181a, Fam222b, Fam229b, Fam234a, FAM236B, Fam240b, Fam3b, Fam53a,
FAM90A19, FAM9B, Fancb, Fancl, Fancm, Fasl, Fastkd2, Faxdc2, Fbxl5, Fbxo34, Fbxo38, Fbxo48, Fbxw2, Fbxw20, FCGR1A, Fchsd2, Fcrl1, Fdcsp, Fdx1, Fem1c, Fer, Fer1l5, Fetub, Fgb, Fgf14,
Fgfbp1, Flg, Fgfr1, Fgg, Fgl2, Fhip1a, Fhip2a, Fhl2, Fig4, Filip1l, Fis1, Fkbp5, Fkbp8, Fktn, Flg2, Flnc, Fmn1, Fmn2, Fmnl1, Fmnl3, Fmo3, Fmr1nb, Fnbp4, Fndc8, Foxj2, Foxj3,
Foxl1, Foxred1, FPGT-TNNI3K, Fpr1, Fpr2, Frem3, Frmd4a, Frmpd4, Frrs1, Frs2, Fscn3, Fsd1, Fshb, Fth1, Fto, Ftsj1, Fubp1, Fuca2, Fundc2, Fyb1, Fyb2, G2e3, Gabrr2, Gad1, Gal3st3,
Galnt1, Galr3, Gap43, Gapdh, Gapt, Gas2l1, Gast, Gc, Gbp2, Gbp4, Gbp6, Gcc1, Gcg, Gcm1, Gemin6, Get1, Gfap, Gfm2, Gfral, Ggh, Ggt5, Gimap1, Gimap4, Gimd1, Ginm1,
Gipc1, Gjd4, Gje1, Glipr1, Glipr1l1, Glmn, Glo1, Gltpd2, Glyat, Glyatl3, Cycs, Gm14569, Gmnc, Gmnn, Gna12, Gnat3, Gngt1, Gnrh1, Gnrhr, Golga3, GOLGA8B, Golt1a, Gosr2, Got1l1, Gpa33,
Gpatch2l, Gpcpd1, Gper1, Gphn, Gpm6a, Gpn1, Gpn3, Gpnmb, Gpr141, Gpr142, Gpr157, Gpr158, Gpr171, Gpr174, Gpr183, Gpr22, Gpr34, Gpr37, Gpr61, Gpr88, Gpt2, Gpx8, Grb14, Grem2, Grin2d,
Gripap1, Grm5, Grxcr2, Gsdma, Gsdmc, Gsta5, Gstm1, Gstt2, Gtf2b, GTF2H2C, Gtsf1, Guf1, Gzma, Gzmb, Gzmm, H2al3, H2bc1, H2bc13, H2bc4, H3-4, H4C15, Hacd4, Hace1, Hagh, Hao1,
Hao2, Has3, Haus5, Havcr1, Havcr2, Hba-x, HBE1, Hbs1l, Hcfc1r1, Hcls1, Hdac9, Hddc2, Hdhd2, Hdhd5, Heatr9, Helq, Hemgn, Hemk2, Hepacam2, Herc4, Hes6, Hexa, Hexim2, Hhla1, Hif1a,
Higd1c, Hikeshi, Hint3, HLA-DMB, Hmcn1, Hmgcs2, Hmgn3, Hmmr, Hnrnpc, Hnrnpf, Hoatz, Hook2, Hook3, Hps3, Hpx, Hrh4, Hrnr, Hs3st1, Hsbp1l1, Hsd17b4, Hsd17b6, Hsd3b1, Hsf2, Hspb6, Htatip2,
Htr1a, Huwe1, Ibsp, Icam2, Icos, Id2, Idh3a, Idi2, Ifi211, Ifi35, Ifi44, Ifi44l, Ifit1bl2, Ifit3, Ifna7, Ifnb1, Ifnlr1, Ift22, Ift38, Ift56, Iftap, Igfbpl1, IGFL4, Igfn1, Igsf11,
Igsf23, Il11ra1, Il13ra2, Il18bp, Il18rap, Il19, Il1r1, Il1rap, Il2, Il20rb, Il21, Il22, Il23r, Il33, Il36rn, Il5ra, Il6st, Il7r, Impg1, Inhca, INS, Insig2, Insl5, Ints4, Ipmk,
Ipo4, Ipo7, Iqcb1, Iqub, Irag2, Irf2bp1, Irf9, Isg15, ISOC2, Itch, Itga9, Itgb1, Itgb3, Itih2, Itih5, Itsn2, Ivd, Izumo1, Izumo3, Jarid2, Jmjd1c, Jpt2, Jrkl, Kansl1, Kantr,
Kat14, Katnal2, Katnbl1, Kbtbd4, Kbtbd6, Kcne4, Kcng2, Kcnj16, Kcnmb1, Kcnmb3, Kcnu1, Kctd18, Kctd19, Kdm6a, KHDC1L, KHDC3L, Kif14, Kif18a, Kif20b, Kif4-ps, Kifbp, Kin, Kiss1, Kitl, Klb,
Klf17, Klhdc9, Klhl25, Klhl31, Klhl35, Klhl4, Klhl40, Klhl41, Klhl9, Klk1, Klkb1, Klrb1, Klrc1, Klrk1, Kng1, Knl1, Kpna2, Kpna7, Kptn, KRABD1, Krt12, Krt2, Krt222, Krt28, Krt32,
Krt39, Krt71, KRTAP10-11, KRTAP13-2, KRTAP13-3, Krtap24-1, Krtap27-1, Krtap3-3, KRTAP4-12, KRTAP4-3, KRTAP4-5, KRTAP5-11, Krtap5-2, Krtap7-1, Kxd1, Ky, Kyat1, L3mbtl4, Lag3, Lair1, Lama2, Lamb3, Lamtor4, Lancl2, Laptm4a,
Larp7, Las1l, LCE7A, Ldhc, Ldhd, Leap2, Lgals3, Lgalsl, Lgi3, Lgsn, Lig4, LILRB5, Lin7c, Lipc, Lipf, Lipm, Llph, Lmf1, Lmnb1, Lmnb2, Lmo3, Lnx1, LOC107987479, LOC112694756, LPA,
Lrif1, Lrig3, Lrp12, Lrrc19, Lrrc2, Lrrc20, Lrrc43, Lrrc61, Lrrc74a, Lrrc9, Lrrcc1, Lrriq1, Lrrn1, Lrrn3, Lrrtm3, Lrrtm4, Lrtm3, Lsm8, Lta4h, LTO1, Lurap1l, LY6S, Ly9, Lyg1, Lyplal1,
Lyrm9, Lyz1, Lyzl6, Lztr1, Lzts1, Lzts2, M1ap, Mab21l2, Macc1, Magea10, Mageb18, Mageb5, Mageb6-ps, MAGEC3, Magohb, Malt1, Maml2, Manea, Mansc4, Map1lc3a, Map2k2, Map3k13, Map3k20, Map4k2, Mapk10,
Mapkbp1, Mapre2, Marchf10, Marchf2, Marcol, Mat1a, Pcm1, Mbd4, Mc4r, Mcemp1, Mcoln1, Mdh1b, Mdh2, Mdm4, Mecr, Med10, Med12, Med13, Med23, Med9, Mef2c, Mei4, Melk, Mest, Metap1,
Metap2, Mettl15, Mettl26, METTL2B, Mex3b, Mfap5, Mff, Mfsd11, Mfsd2a, Mga, Mgam2-ps, Mgat4c, Mgmt, Mgst1, Mia3, Mib1, Mical3, Milr1, Mipep, MIURF, Mkln1, Mkrn3, Mlc1, Mlxip, Mmab,
Mmd, Mmp11, Mmp12, Mmp13, Mmp27, Mmp7, Mmp8, Mmrn1, Mns1, Mocos, MORC2, Morn4, Mospd2, Mov10l1, Mpc1l, Mpeg1, Mpig6b, Mpz, Mpzl2, Mrc1, Mre11a, Mrgprx1, Mroh1, Mroh7, Mrpl13,
Mrpl3, Mrpl30, Mrpl33, Mrpl40, Mrpl44, Mrpl54, Mrpl9, Mrps18a, Mrps18c, Mrps2, Mrps22, Mrps34, Mrps35, Mrps6, Mrps9, Mrto4, Ms4a12, Ms4a2, Ms4a5, MS4A6A, Msantd2, MSANTD3-TMEFF1, Msantd5, Mterf1a, Mterf3,
Mtg2, Mthfd1, Mthfd2l, Mtln, Mtm1, Mtmr2, Mtmr3, Mtmr6, Mtnr1a, Mtpap, Mtres1, Mtrf1, Mtrr, Muc13, Muc15, Musk, Mvb12a, Myadml2, Mybph, Myct1, Myh15, Myh8, Mylk3, Myo15b, Myo18a,
Myo18b, Nmi, Myo1f, Myod1, N4bp2, Naa15, Naaladl1, Nadk, Naf1, Nampt, Nans, Nap1l3, Napg, Napsa, Nars2, Nat10, Nat8, Nbas, Nbeal1, Ncapg, Nceh1, Ncr1, Ndc1, Ndel1, Ndp,
Ndufa12, Ndufab1, Ndufb11, Ndufs3, Ndufs7, Ndufs8, Nedd4l, Nek10, Nek3, Nek4, Nemf, Nemp2, Neu3, Neurl3, Neurl4, Neurod4, Neurod6, Nfatc2ip, Nfe2, Nfkbib, Nfkbiz, Nfu1, Nhlh2, Nicn1, Nid2,
Nipsnap3a, Nit2, Nlrc5, Nlrp12, Nlrp14, Nlrp1a, Nlrp3, Nlrp4e, Nlrp9b, Nmd3, Nme6, Nme7, Nnmt, Nnt, Nod2, Nodal, Nono, Nop58, Nop9, Notch2, Nox3, Noxred1, Nprl3, Npvf, Nqo2,
Nr1i3, Nr2e3, Nr2f2, Nras, Nrp2, Nsa2, Nsmce2, Nsun3, Nub1, Nubpl, Nudcd3, Nudt15, Nudt17, Nudt19, Nup107, Nup160, Nup214, Nup35, Nup42, Nup43, Nupr1, Nupr2, Nusap1, Nutf2, Nxpe2,
Nxph2, Nxt1, Nyap2, Oas1b, Oaz3, Obp2b, Ocel1, Odam, Ogdhl, Ogn, Ogt, Oip5, Olfm3, Olfm4, Omd, Omg, Oosp1, Opn5, Optc, Or10a2, Or10a3, Or10a4, OR10AG1, Or10g3, Or10g6,
Or10g9, OR10H2, Or10q1, Or10s1, Or10w1, Or10x1, OR11A1, Or11g2, Or11h4, Or11h7, OR12D3, Or13a1, Or13c3, OR13C8, OR13F1, Or13g1, OR14A2, OR14C36, Or14j1, OR1A2, Or1d2, Or1j1, Or1m1, Or1n1, Or1q1,
Or1s2, OR2A1, Or2a14, OR2A2, Or2a25, Or2a5, Or2ag2, OR2AJ1, OR2AK2, OR2AP1, Or2d2, Or2h1, Or2i1, OR2J2, Or2k2, Or2l13, OR2L8, Or2t1, Or2t35, OR2T5, Or2t6, OR2T7, Or2v2, Or2w1, Or2w3,
Or2y1, Or3a1, Or4a15, OR4A16, Or4a47, Or4b1, Or4c11, Or4c15, OR4C16, Or4c3, OR4C45, OR4C46, OR4C6, Or4d10, Or4d11, Or4d2, Or4d6, Or4e1, Or4f15, Or4f17, OR4F29, Or4k1, Or4k15, Or4k2, Or4k5,
Or4l1, Or4n5, Or4p4, Or4q3, Or4s2, OR4X2, Or51b6, Or51e1, Or51e2, Or51f1, Or51l1, OR51T1, OR51V1, Or52a5, Or52b4, Or52d1, Or52e4, OR52E6, OR52I1, Or52j3, Or52n2, Or52n4, Or52n5, Or52r1, Or56a3,
Or56b1, Or56b2, OR56B4, Or5a1, OR5A2, OR5AC2, Or5al1, Or5an1, Or5as1, Or5b12, Or5b21, Or5b3, Or5c1, Or5d14, Or5d16, Or5d18, Or5d3, OR5F1, OR5H15, Or5i1, OR5J2, OR5K2, Or5k3, OR5K4, OR5L1,
OR5M1, Or5m11, Or5m3, Or5m9, OR5P2, OR5T2, OR5T3, Or5v1, OR5W2, Or6a2, Or6b1, Or6b3, Or6c1, Or6c2, Or6c3, Or6c6, Or6c65, Or6c68, Or6c70, Or6c74, Or6c76, Or6f1, Or6k2, Or6k3, Or6k6,
Or6n1, Or6y1, OR7A17, OR7D4, OR7E24, OR7G1, OR7G2, OR7G3, Or8a1, Or8b12, Or8b3, Or8d1, Or8d2, OR8G3, OR8G5, OR8H3, Or8i2, Or8j3, Or8k3, OR8K5, Or9a4, Or9g4, OR9H1, Or9i1, Or9k2,
Or9q1, Or9q2, Orai1, Orai2, Ormdl1, Osbp, Osbpl8, Oscar, Otoa, Otop1, Mia, Ovch2, Oxgr1, Oxnad1, P2ry10, P2ry14, Pabpc5, Paip2b, Pak1ip1, Pakap, Palb2, Pam16, Park7, Parm1, Parp11,
Parp9, Pars2, Patj, Pax9, Pbld1, Pcdh12, Pcdh20, Pcdha10, Pcdha11, Pcdha12, Pcdha2, Pcdha3, Pcdha4, Pcdha5, Pcdha8, Pcdha9, Pcdhb12, Pcdhb15, Pcdhb16, Pcdhb3, Pcdhb4, Pcdhb5, Pcdhb6, Pcdhga1, Pcdhga10,
Pcdhga11, Pcdhga2, Pcdhga4, Pcdhga5, Pcdhga7, Pcdhgb1, Pcdhgb4, Pcdhgb5, Pcdhgb6, Pcdhgb7, Pcdhgc3, Pcgf3, Pck2, Pcp4l1, Pcsk1n, Pcsk2, Pcyt1b, Pdcd1lg2, Pdgfrl, Pdilt, Pdpk1, Pdzd9, Pdzrn4, Pecam1, Peli1,
Perm1, Pet117, Pex12, Pfdn1, Pfkfb4, Pgap3, Pgcka1, Pgghg, Pgk1, Pglyrp1, Pglyrp4, Pgp, Pgr, Phex, Phf11, Phf20, Phf20l1, Phgdh, Phka2, Phospho2, Phox2b, Phtf2, Pi15, Pi16, Pi4k2a,
Pias1, Pigo, Pigr, Pigs, Pik3c2b, Pik3c3, Pik3cg, Pimreg, Pin4, Pinx1, Pip4p2, Pitrm1, Pitx1, Piwil4, Pkd1l1, Pkd2l2, Pkn1, Pla2g1b, Pla2g4a, Pla2g7, Plaat3, Plac1, Plau, Plekha5, Plekha8,
Plekhg4, Plekho2, Plekhs1, Pln, Plp2, Plpp6, Plppr2, Plppr5, Pls1, Plscr1, Plscr4, Plscr5, Pltp, Plxna2, Pm20d1, Pmel, Pmp2, Pms1, Pnisr, Pnkd, Pnldc1, Pnliprp2, PNMA6F, Pnn, Pnpla8,
Pnrc1, Poc5, Poldip2, Poli, Polr3k, Pom121l2, Pomgnt2, Pot1a, Potefam1, Pou5f2, Pou6f2, Ppef1, Ppef2, Pphln1, Ppil4, Ppm1f, Ppm1h, Ppm1l, Ppp1r1c, Ppp1r3a, Ppp1r42, Ppp2r3c, Ppp4r3c1, Ppt1, Ppy,
PRAMEF7, Prc1, Prdx5, Prex2, Prim1, Prkaa1, Prkag2, Prkar1b, Prkci, Prkcq, Prkcsh, Prkd2, Prl, Prlr, Prm2, Prmt2, Prmt9, Prnp, Prorp, Proser3, Proz, Prpf19, Prps1l1, Prpsap2, Prr11,
Prr14, Prr18, PRR23B, Prr5l, Prr7, Prrc1, Prss2, Prss23, Prss51, Prss53, Prss54, Prss55, Psma7, Psma8, Psmb11, Psmb2, Psmc1, Psmc3, Psmd5, Psmd6, Pspn, Ptcd3, Ptdss1, Ptdss2, Ptges2,
Ptgr2, Pth2r, Ptpn21, Ptprb, Ptprc, Ptprq, Ptrh2, Ptx4, Pum1, Pwp1, Pwwp3a, Pmp22, Pycard, Pycr2, Pyroxd1, Pzp2, Qars1, Qrfpr, Qrsl1, Qtrt2, R3hdm1, Rab3gap1, Rab44, Rabif, Rabl2,
Rad17, Rad21l, Rad23a, Raet1e, Rag1, Rag2, Ramac, Rap1gds1, Rap2b, Rara, Rarg, Rasd1, Rasl11a, Rb1cc1, Rbbp5, Rbm10, Rbm12b1, Rbm19, Rbm22, Rbm25, Rbm3, Rbm41, Rbm4b, Rbmx2, RBMXL3,
RBMY1D, Rbp1, Rbp3, Rcan1, Rcan2, Rcbtb2, Rdh11, Rdh14, Rdh16, Redic1, REG1A, REG1B, Rep15, Rergl, Resf1, Retsat, Rexo5, Rfc4, RFPL4AL1, Rftn2, Rfx4, Rfx5, Rgs18, Rgs21, Rgs4,
Rgs8, Rhag, Rhbdd1, Rhobtb1, Rhoc, Rhot1, Ribc1, Riok2, Riox2, Ripply2, Rit2, Rmdn2, Rnase6, Rnase9, Rnaseh1, Rnasel, RNASET2, Rnf121, Rnf151, Rnf212, Rnf32, Rnf5, Rnf7, Rnls, Rora,
Rpe65, Rpgrip1, Rpgrip1l, Rpl10l, Rpl15, Rpl29, Rplp1, Rpn1, Rpp30, Rps17, Rps2, Rps6ka6, Rptn, Rpusd2, Rsbn1, Rspo3, Rtca, Rtn2, Rtn4ip1, Rtp1, Rtp2, Rtp4, Rttn, Rubcnl, Runx2,
Rwdd3, Rwdd4a, Rxfp1, Ryk, S100a3, S100a6, S100a9, Sack1d, Sack1e, Sacs, Samd15, Samd3, Samd9l, Samm50, Samsn1, Sanbr, Sash3, Saxo1, Saxo2, Saxo5, Sbds, Sbno2, Scara5, Scart1, Scg2,
Scg3, SCGB2A1, Scgb3a2, Schip1, Scmh1, Scml2, Scml4, Scn2a, Scn3a, Scn7a, Scp2d1, Scpppq1, Scrn2, Sec11c, Sec16b, Sel1l2, Sele, Selenos, Selenot, Sem1, Sema3e, Sema3g, Sema4b, Senp2, Senp7,
Sepsecs, Septin14, Septin6, Septin7, Septin8, Serinc5, Serpina1f, SERPINA3, Serpina5, Serpina7, SERPINB1, Serpinb10, SERPINB3, Serpinb6a, Spic, Serpinb8, Serpinb9, Serpinc1, Serpini2, Sestd1, Setdb2, Sf3a3, Sft2d1, Sft2d2, SFTPA2,
Sfxn1, Sgcg, Sgf29, Sgpp2, Sgsm3, Sgta, Sh2d1a, Sh2d1b1, Sh2d4b, Sh3bgrl2, Shc1, Shisa2, Shld3, Shoc1, Shpk, Shroom4, Sipa1l1, Sirpb1a, Skic3, Slamf6, Slc10a2, Slc12a3, Slc12a5, Slc13a1, Slc15a5,
Slc17a5, Slc17a6, Slc17a8, Slc19a1, Slc1a7, Slc22a14, Slc22a16, Slc22a2, SLC22A9, Slc25a2, Slc25a21, Slc25a30, Slc25a31, Slc26a5, Slc26a7, Slc27a2, Slc2a10, Slc30a3, Slc30a8, Slc30a9, Slc35a2, SLC35E2B, Slc35f1, Slc35f5, Slc36a4,
Slc38a1, Slc38a5, Slc39a1, Slc39a2, Slc43a3, Slc44a2, Slc48a1, Slc4a10, Slc51b, Slc52a3, Slc5a12, Slc5a3, Slc5a9, Slc66a2, Slc6a20b, Slc7a13, Slc7a8, Slc9a7, Slc9a9, Slc9b1, Slc9c1, SLCO1A2, SLCO1B1, Slco1c1, SLCO6A1,
SLFN11, SLFN12L, Smarcad1, Smc1a, Smc5, Smco3, Smg6, Smim10l1, Smim11, Smim30, Smim31, Smim34, Smim43, Smim8, Smox, Smpdl3a, Smtnl2, Snapc5, Snca, Snd1, Sned1, Snrnp48, Snrpa, Sntn, Snx13,
Snx2, Snx30, Snx4, Snx8, Snx9, Soat2, Socs6, Sod2, Sod3, Sox6, Spaar, Spag4, Spag6, Spam1, Spata13, Spata17, SPATA31A1, SPATA31F1, Spata31g1, Spata4, Spata46, SPDYE21, Spice1, SPIN2B, Spink1,
Spink13, Spink14, SPINK9, Spint4, Spmip1, Spmip10, Spmip2, Spmip3, Spock3, Spop, Sppl2a, Sptbn4, Sptlc1, Sptlc3, Sqle, Srfbp1, Srgap2, Sri, Srp54a, Srpx2, Srsf5, Ssmem1, Ssu2, Ssx2ip, SSX4B,
ST20-MTHFS, St8sia3, Stab1, Stambpl1, Stap1, Steap4, Stim2, Stk26, Stk35, Stk39, Stpg2, Strit1, Stx18, Stx19, Stx6, Stxbp4, Stxbp5l, Styx, Styxl1, Suclg1, Sucnr1, Sulf1, SULT1C4, Sult1e1, Sult2a1,
Supv3l1, Susd4, Susd5, Susd6, Svip, Syce1, Sycp2, Sycp3, Syndig1, Syne1, Synj2bp, Syp, Syt3, Sytl2, Sytl5, Taar1, Taar2, Taar5, TAAR8, Tab1, Tac4, Taf9, Tagap, Tank, Tars2,
Tas1r3, TAS2R10, TAS2R13, Tas2r139, TAS2R14, Tas2r146-ps1, TAS2R16, TAS2R3, Tasor, Tbc1d1, Tbc1d12, Tbc1d19, Tbc1d21, Tbc1d23, Tbc1d8b, Tbc1d9, Tbce, Tbcel, Tbr1, Tbxas1, Tcaf2, Tceal6, Tcf7l2, Tchhl1, Tcim,
Tcl1, TCL1B, TCP10L, Tcp11l2, Tctn2, Tdrd12, Tecr, Tecrl, Tefm, Ten1, Tenm2, Polk, Tent5d, Terf1, Tert, Tes, Tet1, Tex13d, Tex26, Tex29, Tex47, Tex52, Tfap2b, Tfap2d, Tfeb,
Tfec, Tg, Tgfbrap1, TGIF2LY, Tgm6, Thbs2, Thbs4, Them4, Thnsl1, Thoc2, Thoc7, Thsd7a, Thumpd1, Thyn1, Tia1, Timm21, Timp1, Tinag, Tinagl1, Tktl2, Tln2, Tlr1, Tlr3, Tlr6, Tlr7,
Tm2d1, Tma16, Tmco2, Tmco4, Tmed2, Tmem115, Tmem116, Tmem128, Tmem129, Tmem135, Tmem14c, Tmem156, Tmem160, Tmem167, Tmem174, Tmem177, Tmem182, Tmem200c, Tmem207, Tmem209, Tmem217, Tmem219, Tmem223, Tmem225, Tmem260,
Tmem35a, Tmem35b, Tmem39b, Tmem40, Tmem60, Tmem63c, Tmem69, Tmem71, Tmem91, Tmem92, Tmem94, Tmigd1, Tmigd3, Tmod1, Tmprss11d, Tmprss11e, Tmprss11f, Tmprss15, Tmprss3, Tmt1a, Tmtc3, TNFRSF10D, Tnfrsf11a, Tnfrsf17, Tnfsf18,
Tnp2, Tnpo2, Tnr, Togaram2, Tomm70a, Top3b, Tor1b, TP63, Tpo, Tpp2, Tprg1, Tpst1, Traf3ip2, Traf6, Tram1l1, Trappc11, Trappc13, Trappc4, Trappc5, Trappc8, Trat1, Trdmt1, Trem2, Treml4, Trhr,
Trim10, Trim23, Trim28, Trim42, Trim43b, Trim47, Trim5, TRIM6-TRIM34, Trim7, Triml2, Triobp, Trip4, Trmt10c, Trmt9b, Trnt1, Troap, Trp53rkb, Trub1, Tsc22d4, Tshb, Tshr, Tslp, Tspan3, Tspo2, Tspoap1,
Tssk6, Ttc23l, Ttc3, Ttf1, Ttf2, Tti2, Ttll6, Ttpa, Ttr, Tub, TUBA3C, Tubb6, Tube1, Tut7, Txk, Tyk2, Tyr, Ubash3b, Ube2l6, Ube2t, Ube2v2, Ube3d, Ube4a, Ubl7, Ublcp1,
Ubp1, Ubqln2, Ubtfl1, Ubxn4, Ubxn8, Uchl3, Uckl1, Ucma, Ugcg, UGT1A3, Ugt1a7c, Ugt3a2, Umod, Unc13d, Unc5cl, Unk, Upk1b, Uqcrb, Usp18, Usp25, Usp30, Usp51, Usp7, Uspl1, Utp23,
Uty, Uxt, Vangl2, Vcan, Vcpkmt, Veph1, Vgll1, Vit, Vma12, VN1R4, VN1R5, Vps11, Vps13b, Vps33b, Vps36, Vps37c, Vps39, Vps50, Vps72, Vsig10, Vwa2, Vwa3b, Vwa5a, Vwa5b2, Vxn,
Wars1, Washc4, Washc5, Wasl, Wbp2nl, Wdfy1, Wdr1, Wdr11, Wdr25, Wdr35, Wdr38, Wdr43, Wdr47, Wfdc5, Wnk3, Wnt8a, Wscd1, Wwp1, Xab2, Xcl1, Xcr1, Xk, XNDC1N, Ybey, Yipf1,
Yipf6, Yju2, Yju2b, Ypel1, Ypel5, Zbbx, Zbtb12, Zc2hc1a, Zc2hc1b, Zc2hc1c, Zc3h7a, Zc3hc1, Zcchc12, Zcrb1, Zcwpw2, Zdhhc20, Zdhhc4, Zfand1, Zfp12, Zfp239, Zfp329, Zfp346, Zfp41, Zfp521, Zfp532,
Zfp536, Zfp541, Zfp57, Zfp608, Zfp652, Zfp711, Zfp775, Zfyve27, Zg16, ZG16B, Zic3, Zkscan1, Zkscan7, Zmym1, ZNF213, ZNF233, ZNF292, ZNF34, ZNF397, ZNF420, ZNF429, ZNF44, ZNF475, ZNF519, ZNF561,
ZNF582, ZNF605, ZNF606, ZNF627, ZNF721, ZNF724, ZNF778, ZNF780A, ZNF791, ZNF845, ZNF892, Znhit6, Zp4-ps, Zpld1, Zpr1, Zranb3, Zscan5b, Zswim3, Zswim7, Zswim8, Zup1, Zwint, Zxdc
